# multi-pass translocon complex

Organism: Drosophila melanogaster
Source: Gene Ontology annotations
Aspect: cellular component
Evidence codes: IEA electronic annotation

A protein complex that mediates the insertion of multi-pass transmembrane proteins into endoplasmic reticulum (ER) membrane. Substrates enter via the lateral gate of the Sec61 translocon. The complex comprises the GEL subcomplex (composed of RAB5IF/OPTI and TMCO1), the BOS subcomplex (composed of NCLN/Nicalin, NOMO and TMEM147) and the PAT subcomplex (composed of WDR83OS/Asterix and CCDC47).

Genes annotated directly (1):
- CG1371 (uncharacterized protein): part of, IEA

Identifier: GO:0160064
Synonyms: MPT complex
Parent terms: is a ER membrane insertion complex
